positive regulation of cytokinesis
Macaca mulatta, Gene Ontology annotations

Any process that activates or increases the frequency, rate or extent of the division of the cytoplasm of a cell, and its separation into two daughter cells.

Identifier: GO:0032467
Synonyms: up regulation of cytokinesis; up-regulation of cytokinesis; upregulation of cytokinesis
Parent terms: is a regulation of cytokinesis; is a positive regulation of cell division; is a positive regulation of cell cycle process
Regulates: positively regulates cytokinesis
Child terms with annotated genes: positive regulation of mitotic cytokinesis (8)
Aspect: biological process
Evidence codes: IBA biological aspect of ancestor; IEA electronic annotation; ISS sequence or structural similarity

Genes annotated directly (6):
- CDC14A (cell division cycle 14A): involved in, IBA
- CDC14B (cell division cycle 14B): involved in, IBA
- CDC14C (cell division cycle 14C): involved in, IBA
- CENPV (centromere protein V): involved in, IBA; IEA
- CSPP1 (centrosome and spindle pole associated protein 1): involved in, IBA; IEA
- PKP4 (plakophilin 4): involved in, IEA; ISS

Genes annotated directly: involved in, IEA (23):
- AURKB (aurora kinase B)
- CDC25B (cell division cycle 25B)
- CDC42 (cell division cycle 42)
- CDC6 (cell division cycle 6)
- CIT (citron rho-interacting serine/threonine kinase)
- CUL3 (cullin 3)
- CXCR5 (C-X-C motif chemokine receptor 5)
- DRD2 (dopamine receptor D2)
- DRD3 (dopamine receptor D3)
- ECT2 (epithelial cell transforming 2)
- GIPC1 (GIPC PDZ domain containing family member 1)
- KIF14 (kinesin family member 14)
- KIF20B (kinesin family member 20B)
- OPN1LW (opsin 1, long wave sensitive)
- PKN2 (protein kinase N2)
- PRKCE (protein kinase C epsilon)
- RACGAP1 (Rac GTPase activating protein 1)
- RHOA (ras homolog family member A)
- RXFP3 (relaxin family peptide receptor 3)
- SPAST (spastin)
- SSTR5 (somatostatin receptor 5)
- TAS1R2 (taste 1 receptor member 2)
- TAS2R13 (taste 2 receptor member 13)

Further genes annotated to more specific terms (6):
- NUP62 (nucleoporin 62)
- EXOC7 (exocyst complex component 7)
- RAB11A (RAB11A, member RAS oncogene family)
- WNK1 (WNK lysine deficient protein kinase 1)
- RAB11FIP3 (RAB11 family interacting protein 3)
- ARF6 (ADP ribosylation factor 6)
